Regenerating cells, Intestine
Mus musculus, singleCellBase

Subtypes: Regenerating uppe rcells
Papers: Ascl2-Dependent Cell Dedifferentiation Drives Regeneration of Ablated Intestinal Stem Cells
Tissue: Intestine

Markers, PMID 32084390 (3):
- Ascl2 (achaete-scute family bHLH transcription factor 2)
- Cdca7 (cell division cycle associated 7)
- Smoc2 (SPARC related modular calcium binding 2)
